Setophaga ruticilla: curated Gene Ontology annotations
Source: UniProt-GOA
Evidence codes: ISS sequence or structural similarity

absorption of visible light (biological process, GO:0016038)
- SWS1 (G-protein coupled receptors family 1 profile domain-containing protein): involved in, ISS
- SWS2 (G-protein coupled receptors family 1 profile domain-containing protein): involved in, ISS

mitochondrial inner membrane (cellular component, GO:0005743)
- MT-CYB (Cytochrome b): located in, ISS
